Phenotype: Phosphohydroxylysinuria
Organism: Homo sapiens
Source: Human Phenotype Ontology gene annotations
An elevated concentration of phosphohydroxylysine in the urine.
Identifier: HP:0031870
Parent terms: is a Increased urine proteinogenic amino acid derivative level

Genes with this phenotype in their diseases (1):
- PHYKPL (5-phosphohydroxy-L-lysine phospho-lyase): phosphohydroxylysinuria (OMIM:615011, 1/1)
